Organism: Caenorhabditis elegans
Source: WormEnrichr library GO Molecular Function GeneRIF Predicted zscore
Set type: genes predicted for the term from their co-expression with genes already linked to it

Genes (200):
ced-11 fbxc-51 F53C3.3 lit-1 lin-66 bet-2 F09C8.2 his-72 hmr-1 fbxc-40 mab-20 scpl-3 lron-11 gldi-4 lsy-2 sdn-1 gogo-1 swsn-7 myrf-2 chd-3 cdc-14 swsn-4 F33G12.6 ncam-1 let-19
C06A6.2 C35E7.5 cst-1 cnt-2 atg-2 F33E2.5 sop-2 T24B8.3 chdp-1 efn-4 dpy-21 nhr-46 ceh-58 pbrm-1 syd-2 EEED8.15 pqn-21 egl-30 lin-59 K09F5.6 F38B7.3 inso-1 fox-1 K01A2.3 F52G3.1
sax-3 ebax-1 grdn-1 htz-1 lsy-12 ceh-20 T09B4.5 pqn-53 faxc-1 ddr-2 miz-1 Y71A12B.18 mls-2 tsp-17 plx-2 goa-1 F14B4.1 F58H1.5 daf-1 hil-3 dct-1 somi-1 ncx-3 dpy-22 ldb-1
mig-13 hlh-2 elks-1 ceh-27 cdc-25.2 C16H3.3 chd-7 R02D5.1 pmk-2 epg-7 unc-6 unc-73 alg-2 zag-1 spc-1 eri-12 dpy-27 sup-37 asd-1 din-1 rig-5 let-526 T26C12.3 hmg-11 F47G4.4
hst-3.2 ZK1053.4 pkn-1 peli-1 cwn-2 ZK484.3 F53B3.5 nlr-1 C17H11.6 ten-1 bath-9 F59C12.3 daf-19 atf-6 ubc-3 magi-1 gei-4 ZK512.1 cam-1 afd-1 jmjd-3.1 unc-84 tsp-21 eya-1 mig-10
toca-1 dip-2 madd-2 F48F7.6 mec-8 F26F12.3 cey-1 sor-1 R04E5.8 alr-1 mig-38 hpk-1 ceh-6 syg-2 elt-6 pxd-1 nra-3 C05D9.7 epn-1 zfp-1 grk-1 baz-2 mbk-2 bath-38 hmg-1.2
ceh-32 C05E11.3 spat-3 F57A8.1 nsy-1 cls-3 K10C3.4 scd-1 lrch-1 dlg-1 dsh-1 ZK287.1 kal-1 tbx-2 coh-1 sup-26 F13C5.2 inx-3 egl-27 cbp-1 ags-3 cpd-2 set-19 cfz-2 flcn-1
rabr-1 syd-9 unc-5 sto-1 W03G11.4 K04B12.2 vab-3 Y49A10A.2 skr-21 mnp-1 igcm-3 F20C5.6 W04A8.4 arf-1 epc-1 hbl-1 arrd-4 F57G12.1 ptp-3 F46H5.4 C09E7.4 daf-3 C52B9.8 ksr-1 anoh-2

Set: histone deacetylase binding (GO:0042826)
